CYB5R4 (Homo sapiens): relations recorded in MSigDB transcription factor motif sets

CYB5R4 has its expression controlled by ELK1; ETS1; GABPA; GABPB2; IL10; MEIS1; NR1H3; NR3C1; SP1; TCF3; TGIF1.